GOCC_U2_TYPE_PRECATALYTIC_SPLICEOSOME
Homo sapiens, MSigDB 2026.2.Hs, GO cellular component

U2-type precatalytic spliceosome

Exact source: GO:0071005

Members (50):
SNRPB, PRPF3, SNRPB2, LSM2, ZMAT2, SNRPA1, SF3B2, PRPF31, SF3B3, SRRM2, SF3B1, WBP4, SNRNP200, SNRPD3, DHX16, RNF113A, PRPF4, PRPF6, PRPF38A, SART1, SNRPD2, SMU1, LSM3, CWC27, PHF5A,
CWC22, LSM6, MAGOHB, LSM7, SNU13, RBMX2, IK, SNRPE, SF3A3, TXNL4A, LSM8, SF3B5, SNRPG, SNRPF, MFAP1, SNRPD1, SF3B4, LSM4, LSM5, SNIP1, EFTUD2, PRPF8, SF3A1, SF3A2, BUD13
